iron-sulfur cluster assembly
Candida tropicalis MYA-3404, Gene Ontology annotations

The incorporation of iron and exogenous sulfur into a metallo-sulfur cluster.

Identifier: GO:0016226
Synonyms: iron-sulphur cluster assembly
Parent terms: is a metallo-sulfur cluster assembly
Aspect: biological process
Evidence codes: IEA electronic annotation

Genes annotated directly: acts upstream of or within, IEA (7):
CTRG_01129, CTRG_02663, CTRG_05157, ISA1, ISA2, ISU1, YFH1
